TG(20:2n6/o-18:0/22:2(13Z,16Z))
Homo sapiens, Harmonizome dataset HMDB Metabolites of Enzymes

Link: http://www.hmdb.ca/metabolites/HMDB53644
Set type: metabolite
Association: protein-metabolite associations by manual literature curation
Measurement: association by literature curation

Genes (34):
- APOA1 (apolipoprotein A1)
- APOA4 (apolipoprotein A4)
- APOA5 (apolipoprotein A5)
- APOB (apolipoprotein B)
- APOC3 (apolipoprotein C3)
- APOE (apolipoprotein E)
- CD36 (CD36 molecule (CD36 blood group))
- CEL (carboxyl ester lipase)
- CES1 (carboxylesterase 1)
- CETP (cholesteryl ester transfer protein)
- CPT1A (carnitine palmitoyltransferase 1A)
- CPT1B (carnitine palmitoyltransferase 1B)
- CPT2 (carnitine palmitoyltransferase 2)
- DGAT1 (diacylglycerol O-acyltransferase 1)
- DGAT2 (diacylglycerol O-acyltransferase 2)
- LIPA (lipase A, lysosomal acid type)
- LIPC (lipase C, hepatic type)
- LIPE (lipase E, hormone sensitive type)
- LIPF (lipase F, gastric type)
- LIPG (lipase G, endothelial type)
- LPL (lipoprotein lipase)
- MGLL (monoglyceride lipase)
- MOGAT1 (monoacylglycerol O-acyltransferase 1)
- MOGAT2 (monoacylglycerol O-acyltransferase 2)
- MOGAT3 (monoacylglycerol O-acyltransferase 3)
- MTTP (microsomal triglyceride transfer protein)
- P4HB (prolyl 4-hydroxylase subunit beta)
- PLB1 (phospholipase B1)
- PNLIP (pancreatic lipase)
- PNLIPRP1 (pancreatic lipase related protein 1)
- PNLIPRP2 (pancreatic lipase related protein 2 (gene/pseudogene))
- PNPLA3 (patatin like domain 3, 1-acylglycerol-3-phosphate O-acyltransferase)
- PNPLA4 (patatin like domain 4, phospholipase and triacylglycerol lipase)
- SLC27A1 (solute carrier family 27 member 1)
